Set: Carcinoid, Goblet Cell
Species: Homo sapiens
Database: Harmonizome dataset DisGeNET Gene-Disease Associations
Link: https://www.disgenet.org/browser/0/1/0/C0205695
Set type: disease
Association: gene-disease associations curated from genetic association studies
Measurement: genetic association by data aggregation from genome-wide association and other genetic association studies

Genes (12):
BRAF, CHEK2, CTNNB1, KMT2B, KMT2D, KRAS, PAX8, SATB2, SMAD4, SYP, TP53, USP9X
